# malate dehydrogenase (decarboxylating) (NADP+) activity

Organism: Canis lupus familiaris
Source: Gene Ontology annotations
Aspect: molecular function
Evidence codes: IBA biological aspect of ancestor; IEA electronic annotation

Catalysis of the reaction: (S)-malate + NADP+ = pyruvate + CO2 + NADPH.

Genes annotated directly (3):
- ME2 (malic enzyme 2): enables, IBA; IEA
- ME3 (malic enzyme 3): enables, IEA; IBA
- ME1 (malic enzyme 1): enables, IEA

Identifier: GO:0004473
Parent terms: is a malic enzyme activity; is a oxidoreductase activity, acting on the CH-OH group of donors, NAD or NADP as acceptor
